ZNF121 (zinc finger protein 121)
Homo sapiens, ChEA3 tissue library, hematopoietic

Content: genes co-expressed with the factor in samples of this tissue

Co-expressed genes (300):
AC009506.2, RP11-386D6.3, IGHJ2, CSHL1, PPP1R26P1, RPL23AP68, CSH2, YWHAQP5, GH2, CSH1, RP11-554D15.2, MRPS17, HCG4P11, RP5-1049N15.2, SLC35D2, FAM220A, APOC1P1, AC005351.1, RP11-282M24.1, MICB, PGAM1P2, AC006499.1, MOGAT3, ZFP14, ADAM29,
SSX2IP, MYH7B, SCIN, RP11-561C5.7, GLB1L3, GTF2IRD1P1, PRKN, MEP1AP4, PGGT1B, CCDC27, SULT2A1, SLC28A2, ASB18, RP11-484L7.1, RP11-229P13.2, MYT1L, SSTR2, DNAL1, ABCB5, SPATA17, FBXO27, APC2, RP11-295B17.6, FEM1A, VSNL1,
NPFFR1, SACK1E, CSTL1, PTK6, CYP17A1, SYNPO2L, KCTD1, DRAXIN, WDFY2, SNX29P2, OTUD6A, MAS1, ATCAY, RP11-820K3.3, LGI1, ACER1, KCTD19, TMPRSS11B, RNF207, MAPT, MAGI3, AMD1P4, GGT6, RP11-260N14.1, RP11-274J2.1,
OLA1P2, FAM180B, FUT2, TSLIG3C, PCDHA5, ATP1B4, TIMM22, LHFPL5, A1BG, SLC30A2, AGMAT, RP11-339B9.1, CFAP251, LEP, SLC16A10, CX3CL1, DFFB, STMND1, ZNF382, RIMS2, AC006509.7, ZNF793, ATG10, CA5A, SLC1A6,
C2orf92, GRAMD2A, ZNF774, TACC2, EFCAB12, HNRNPLP1, AC110926.4, RP11-382D8.5, PGBD4, PDE4C, RPLP0P2, SLC1A2, SV2C, FAM220BP, ARHGEF4, PRR27, USHBP1, TYRO3, ZNF674, LRTM1, B3GALT5, CNKSR3, TSPAN10, SLC29A4, RSPH10B2,
RBFOX3, PRELP, HACE1, AC073065.3, ADAMTS4, PLA2G4C, RSPH10B, ATP6V0D2, RO60, SAMD5, RP11-44F14.1, WTIP, TCF23, SPIRE2, MPV17L, AARD, UEVLD, MOBP, MYO15A, FBXO43, ZFP42, ADRB3, TMC7, Z97634.3, TINAGL1,
LRRC74BNL, RB1CC1, RP11-266L9.1, SPATA2P1, PCDHB1, RBM22P2, BTBD7, ZNF442, DRC3, ZNF850, PLPP2, ADGRF1, RPSAP64, CTC-281F24.3, AKR1D1, RP11-809N15.3, ODAD1, CXCL14, ZNF716, EXOSC6, HOOK2, CCDC62, GCNT1P2, CA6, TFAP4,
ACSF2, CIBAR1P2, SMAD4, TAC4, SIMC1, SH2D3A, ADCY2, KIR3DX1, P2RX5-TAX1BP3, RP11-15J10.8, RAB42, WTAP, SYP, CACNA1A, HHIP, HAMP, STAC2, CBX5P1, SLC60A2P1, CAMK2B, SLC51A, TERB2, GALR1, PRR19, CHST5,
PRSS27, DISP2, ZNF789, ZNF969P, AC007041.2, FGFR2, ANKRD62, CHST6, SH3TC1, OTUD7B, SLC25A16, CPT1C, MTND4P30, ONECUT3, CFAP92, SLC22A11, DCDC1, GRM4, ST8SIA1, CFAP221, CDON, ZNF483, RP11-354K4.1, PLXDC1, ITIH5,
ARHGDIG, FBLIM1, ZNF385C, XKR4, ZNF843, B3GNT6, TLCD2, RP1-34L19.1, GTF2IRD2, SPATA6L, MORN3, RP11-15G8.1, TERB1, SLITRK2, VSIG1, RP11-566K19.12, ACBD7, STRC, CTD-2554C21.1, SLMAP, NUPR1, LLNLF-187D8.1, RGS9, HAP1, CD300LD,
KLC3, SLITRK5, SCN3B, KCNC2, RP13-130D24.1, PIWIL3, LRRC74B, ZBTB8B, RP11-157L3.11, RP11-482L11.1, SLC4A1APP1, MSR1, NANOGNBP3, RPP14, FUT2BP, CHRNA7, C3orf70, VSTM2A, CCL16, NANOG, DACT3, STON2, AL354828.1, GHR, ZNF713,
DENND2A, STPG1, KCNJ6, CYP2B7P, BSND, PHACTR1, SLC60A2, RP11-111M22.2, SLC24A2, PTGR2, SHISA2, TMEM52B, EMP2, PDS5B, RP11-617J18.1, RAB3IP, ZNF738, MDS2, RP11-680E19.1, MLPH, MDM4, OPRD1, FAM9C, CFAP74, RP11-454F8.2
